Organism: Homo sapiens
Source: ChEA3, ARCHS4 co-expression library
Content: the 300 genes whose expression follows the factor's most closely across public RNA-seq samples

Co-expressed genes (300):
TRIM7 ZNF714 EFNB3 WNT7A SPON1 CYP2G1P ZNF532 SIPA1L2 TJAP1 GEMIN6 ZNF774 CFAP69 HSPH1 FAM221A WTIP FAM228B CCDC122 BNIP3P40 ZBTB8B MYLK3 CAPSL ZNF713 HTN1 MCF2L2 CDKL5
HCAR1 KIR3DX1 CA5A FER1L5 ZNF793 SPATA6L PPP1R42 MPV17L ACOT11 EFCAB12 PKD1L2 KCNV1 NPFFR1 SUB1P1 ACBD7 ASPA LUZP2 WDR12 CCDC169 DRD1 ABCA9 PLCE1 SLC1A6 KCTD19 U2AF2
TMEM212 TSLIG3C TCF23 ATP1A4 FAM227A PCDHA4 ZNF624 GSDMA SPTLC3 CLN5 OLA1P3 GALR1 EFCAB6 FRK AP4S1 ASB3 ADAMTSL3 TOGARAM2 OR7D2 AKR1B15 GTF2IRD2 SHISA9 FBXO15 SGK3 MGAT4C
INTU TCAF2 WFDC1 HNRNPA1P54 POU5F2 CCDC125 MYO15A ZNF519 FAM153CP CRPPA PLA2G4C TRIM73 ADGRD2 NPAP1 NALCN RGPD5 RPAP2 WDPCP CTAGE7P CCDC144A TEX9 FOXL2NB CATSPERG RPS6KA5 KIF6
TCTN1 KCNJ5 ODF2L CYP27C1 LHFPL5 GPR137C LINC02210 TRAF7 EPPIN SLC27A5 ZNF37BP TMEM106A ZNF674 RGS12 CNKSR3 SLC14A2 F2RL3 ZNF556 AK4P6 HTRA4 ZNF8 MEIOC MAGI2 TPH2 SPMIP8
NMNAT1 ZDHHC15 RNFT2 ZNF37A TIGD1 PCDHA9 SLC9A4 SFXN2 GTF2IP7 A1BG AMD1P4 CCL16 HES1 C5AR2 GADL1 INO80C ADAM32 ZNF506 SPATA17 GLIPR1L2 MIPOL1 ANKS4B PRPF19 NACC1 DPH6
TMEM213 FSIP2 HDGF CYSLTR1 ZNF891 GANAB SLC35E3 GSTT4 ZNF26 MORN3 SLFN12L RHBG RDH16 NXNL2 SLC26A8 BCAS4 STK33 SZRD1 DELEC1 PCDHB1 RAB35 GRK4 ZNF471 SRGAP3 ASTN2
TMC2 CCDC30 LRRD1 TTC7B ZNF716 TRIM28 ORC4 HELB GSG1 TMEM182 OR4A14P SHC4 ZSCAN30 LRRC59 GABPB2 BTBD19 NUGGC NELFB PPP5D1P YKT6 CYB5R5 HMGB1P7 KCNG4 MRPS17P1 ZBTB8A
SCLY AGAP14P UPF1 FAM186A LYPD5 RAB1B TCEANC2 TRAPPC3L APH1A HSD17B2 XKR9 CYP46A1 CFAP221 PGBD4 POTEC ZNF829 STMND1 LIPG EEF2 PPIAL4G HNRNPL STK3 ZNF383 PCBD2 KIAA1328
LDHAL6CP GSTO2 CLLU1 SERPINA10 FBXO24 MTO1 ACADSB HNRNPUL1 ATXN7L3 EYS RPL7A DZANK1 CAPS2 RILPL1 NOS1 SEC61A1 DYNAP ZNF670-ZNF695 ATP10B TEX35 HMGN1P38 CABP4 MOGAT3 CA5B SULT1B1
IZUMO2 ZNF875 ZNF431 HNRNPAB DCDC1 TLCD2 KCNE4 ZNF814 SLC35F4 PDCD6IPP2 SSRP1 OPHN1 CCDC127 MYCBPAP USP5 FADS6 PCDHGA6 MAS1 ZNF554 SCAND2P TP53TG3B ZNF70 WHAMMP3 SLC36A2 PRKCSH
IGFL4 TMEM266 KIAA2012 PDE4C REXO1L1P CEACAM22P TRMT9B EIF4H RPL12 KLF8 CACNA1D LRRC57 AKT1 ZNF562 EFCAB3 PXMP4 ZNF665 RPL29 USHBP1 BAG6 ZNF483 ATP9B ISY1-RAB43 PACRGL SPATA32

Transcription factor: L3MBTL4 (L3MBTL histone methyl-lysine binding protein 4)
